Organism: Homo sapiens
Source: Enrichr library GO Biological Process 2026
Set type: genes annotated to a Gene Ontology biological process
Resource: http://www.geneontology.org/

Genes (43):
- CCAR2 (cell cycle and apoptosis regulator 2)
- CCNK (cyclin K)
- CCNT1 (cyclin T1)
- CCNT2 (cyclin T2)
- EAF1 (ELL associated factor 1)
- EAF2 (ELL associated factor 2)
- ELL (elongation factor for RNA polymerase II)
- ELL3 (elongation factor for RNA polymerase II 3)
- ELOA2 (elongin A2)
- ERCC6 (ERCC excision repair 6, chromatin remodeling factor)
- HMGN1 (high mobility group nucleosome binding domain 1)
- INTS1 (integrator complex subunit 1)
- INTS10 (integrator complex subunit 10)
- INTS11 (integrator complex subunit 11)
- INTS12 (integrator complex subunit 12)
- INTS13 (integrator complex subunit 13)
- INTS14 (integrator complex subunit 14)
- INTS15 (integrator complex subunit 15)
- INTS2 (integrator complex subunit 2)
- INTS3 (integrator complex subunit 3)
- INTS4 (integrator complex subunit 4)
- INTS5 (integrator complex subunit 5)
- INTS6 (integrator complex subunit 6)
- INTS7 (integrator complex subunit 7)
- INTS8 (integrator complex subunit 8)
- INTS9 (integrator complex subunit 9)
- KAT7 (lysine acetyltransferase 7)
- PARP1 (poly(ADP-ribose) polymerase 1)
- PPP2CA (protein phosphatase 2 catalytic subunit alpha)
- PPP2R1A (protein phosphatase 2 scaffold subunit Aalpha)
- SCAF8 (SR-related CTD associated factor 8)
- SETD5 (SET domain containing 5)
- SUPT16H (SPT16 homolog, facilitates chromatin remodeling subunit)
- SUPT4H1 (SPT4 homolog, DSIF elongation factor subunit)
- SUPT5H (SPT5 homolog, DSIF elongation factor subunit)
- TCEA2 (transcription elongation factor A2)
- WDR43 (WD repeat domain 43)
- WDR82 (WD repeat domain 82)
- ZC3H4 (zinc finger CCCH-type containing 4)
- ZC3H6 (zinc finger CCCH-type containing 6)
- ZC3H8 (zinc finger CCCH-type containing 8)
- ZMYND11 (zinc finger MYND-type containing 11)
- ZNF326 (zinc finger protein 326)

Set: Regulation of DNA-templated Transcription Elongation (GO:0032784)
